Organism: Saccharomyces cerevisiae S288C
Source: Alliance of Genome Resources disease annotations
Evidence codes: IEA electronic annotation

Associated genes (1):
- ALG6 (dolichyl-P-Glc:Man(9)GlcNAc(2)-PP-dolichol alpha-1,3-glucosyltransferase): implicated via orthology, IEA based on ALG6 (Hsa)

Disease: congenital disorder of glycosylation Ic
A congenital disorder of glycosylation I that is characterized by psychomotor retardation with delayed walking and speech, hypotonia, seizures, and sometimes protein-losing enteropathy and has material basis in homozygous or compound heterozygous mutation in the ALG6 gene on chromosome 1p31.
Identifier: DOID:0080555
Synonyms: ALG6-CONGENITAL DISORDER OF GLYCOSYLATION 1C; ALG6-RELATED CONDITION; carbohydrate-deficient glycoprotein syndrome type I, with deficient glycosylation of dolichol-linked oligosaccharide; carbohydrate-deficient glycoprotein syndrome type V; CDG1C; CDG Ic
Parent terms: is a congenital disorder of glycosylation type I; is a autosomal recessive disease
